Gene list: PMC12178829-mmc4.xlsx-Sheet_3-MEG3-KD_Down-GeneName_AR
Species: Homo sapiens
Database: Harmonizome dataset Rummagene Transcription Factor Associations 2026
Study: PMC12178829
Set type: transcription factor
Association: gene-transcription factor associations from automated text-mining of biomedical literature
Measurement: association by text-mining

Genes (977):
AASS, ABCB10, ABHD2, ACACA, ACAT2, ACER2, ACLY, ADAM12, ADAM17, ADAM21, ADAM9, ADAMTS1, ADAMTS3, ADAMTS6, ADCY3, ADCY7, ADGRG6, ADGRL2, ADRB1, AFDN, AFF4, AFG3L2, AHCTF1, AHNAK2, AIDA,
AKAP11, AKAP12, AKAP13, ALDH1L2, ALG11, ALMS1, ANAPC1, ANK2, ANKFY1, ANKIB1, ANKRD17, ANKRD18A, ANKRD26, ANKRD36, ANKRD36B, ANKRD36C, ANKRD40, ANKRD44, ANKRD50, ANKRD61, ANLN, ANO1, AP1AR, APAF1, APC,
APCDD1, APPL1, ARFGEF1, ARFGEF2, ARFGEF3, ARHGAP11A, ARHGAP21, ARHGAP26, ARHGAP29, ARHGAP42, ARHGAP5, ARHGEF12, ARHGEF35, ARID1A, ARL13B, ARL2BP, ARL5B, ARSJ, ASAP1, ASAP2, ASCC3, ASH1L, ASPH, ASPM, ASXL2,
ATAD2, ATAD2B, ATG2B, ATL1, ATM, ATP10D, ATP11A, ATP11B, ATP13A3, ATP2A2, ATP2B4, ATP7A, ATP8B1, ATRX, ATXN1L, ATXN7, B3GALNT2, B3GNT5, BARD1, BAZ2B, BBX, BCL2, BCL2L2-PABPN1, BCL9L, BDP1,
BEND6, BIRC6, BLTP1, BLTP3A, BLTP3B, BMP2K, BMPR2, BNC1, BOD1L1, BORA, BPTF, BRIP1, BRWD3, BSPRY, BTAF1, BTBD8, BUB1, BUB1B, CABIN1, CACHD1, CAMSAP2, CAND2, CAP2, CASP8AP2, CBL,
CCDC121, CCDC144A, CCDC15, CCDC18, CCDC186, CCDC88A, CCNE2, CCNJ, CCNK, CCP110, CCSAP, CCSER1, CD109, CD160, CD274, CD2AP, CDC42BPA, CDC42BPB, CDCA7L, CDH11, CDKL1, CDKL5, CDON, CEACAM6, CEBPZ,
CELSR1, CEMIP2, CENPE, CENPF, CENPI, CEP128, CEP135, CEP170, CEP192, CEP290, CEP295, CEP350, CEP97, CEPT1, CERS2, CERS6, CFAP210, CFAP418, CFAP97, CGN, CHD1, CHD6, CHD7, CHD9, CHM,
CHML, CHORDC1, CHSY3, CIP2A, CKMT2, CLASP2, CLDN4, CLIC4, CLIP1, CLOCK, CLSPN, CMTM1, CNOT1, CNTF, CNTRL, COBLL1, COG5, COL12A1, COL4A1, COL4A4, CPD, CPEB4, CPLANE1, CRACD, CREB3L2,
CREB5, CRIM1, CRYBG3, CSGALNACT1, CSNK1A1, CTSE, CUL3, CYB5R5, CYP51A1, DAGLA, DCAF1, DCHS2, DCLRE1A, DDHD1, DDX21, DDX3X, DENND4C, DHCR7, DICER1, DIP2B, DLAT, DLG5, DMD, DMTF1, DMXL1,
DMXL2, DNA2, DNAH11, DNAJC14, DNAJC24, DNAJC6, DNASE1L3, DNMT3B, DOCK4, DOCK7, DOCK9, DOP1A, DPF3, DSC2, DSCAM, DSE, DSG2, DSP, DTWD2, DYNC1H1, DYNC1LI2, E2F7, E2F8, EBLN2, ECT2,
EDC4, EDEM3, EEA1, EFNB2, EGFR, EHBP1, EHF, EIF2S3B, ELF1, ELOVL6, EML5, ENAH, ENPP4, ENTPD7, EP400, EPB41, EPB41L2, EPB41L4A, EPGN, EPPK1, ERC1, ERCC6L2, ERI2, ERMP1, ERV3-1,
ERVFRD-1, ESCO2, ETS1, EXOC5, EXOC7, EXPH5, FADS2, FAM111B, FAM135A, FAM161A, FAM169A, FAM184A, FAM199X, FAM217B, FAM24B, FAN1, FANCI, FANCM, FARP2, FASN, FAT1, FAT4, FBN1, FBN2, FBXL14,
FBXL18, FBXO11, FCRLA, FDPS, FER, FGD6, FGF5, FHIP1A, FHOD3, FIGNL1, FKTN, FLG, FLNB, FMNL2, FNDC3A, FNDC3B, FNIP2, FOXN2, FOXN3, FOXO3B, FRAS1, FRK, FRRS1, FSIP2, FST,
FUT3, FYCO1, GALK2, GALNT3, GALNT4, GAN, GAS2L3, GCOM1, GIT2, GJA3, GK, GNPNAT1, GOLIM4, GPD2, GPR160, GPR75, GPSM2, GRHL1, GRIP1, GRK3, GSK3B, GTF2A1, GTF2I, GUCY1B1, GULP1,
HACE1, HAS3, HAUS6, HBP1, HEATR1, HEATR5B, HECTD1, HECTD2, HELZ, HERC1, HERC2, HERC3, HIPK1, HIPK2, HIPK3, HIVEP1, HK2, HMG20A, HMGCR, HMGCS1, HNRNPU, HOMER1, HOOK1, HOXA6, HPS3,
HS6ST2, HSPA4L, HSPG2, HYCC1, HYCC2, ICE1, IDH3A, IGF2BP3, IGF2R, IGSF3, IKZF4, IL13RA2, IL1RAP, IL31RA, IL36G, IL6ST, IL7, INCENP, INHBA, INPP4B, INSIG1, INSYN2B, INTS8, IPPK, IQCJ-SCHIP1,
IQGAP1, IREB2, IRS1, ITCH, ITGA2, ITGA4, ITGA6, ITGAL, ITGAV, ITGB1, ITGB3, ITPR1, ITPR2, ITPR3, ITPRIPL2, ITSN2, JAG1, JMJD1C, KANK4, KAT6A, KBTBD8, KCNQ5, KCTD12, KDM1B, KIAA0825,
KIAA1549, KIAA1671, KIDINS220, KIF14, KIF15, KIF16B, KIF20B, KIF21A, KIF2A, KIF5B, KIRREL1, KLF11, KLF7, KLHL11, KLHL15, KLHL23, KLHL28, KLHL4, KLK10, KLK7, KMT2A, KMT2D, KNL1, KRIT1, KRT80,
LATS2, LBR, LCOR, LCTL, LDHAL6A, LDLR, LEMD3, LEPR, LGR4, LHX4, LHX6, LIFR, LIG4, LIMCH1, LIMD1, LIPG, LMBRD2, LMTK2, LONRF1, LPCAT3, LPIN1, LPP, LRBA, LRCH1, LRIG1,
LRP12, LRP6, LRP8, LRRC58, LRRC8B, LRRC8C, LRRC8E, LTB4R2, LTBP2, LTN1, LYST, M6PR, MACC1, MACF1, MAGI3, MALL, MAML2, MAN1A2, MAN2A1, MAN2A2, MANEA, MAP1B, MAP4K3, MAP7, MAST4,
MAT2A, MATCAP2, MATN2, MBNL3, MBOAT1, MBP, MCM10, MCM3AP, MCTP2, MCTS2, MDN1, MECOM, MED12L, MED13, MED13L, MEF2A, MEGF9, MEMO1, MFAP3, MGA, MIB1, MICAL2, MICAL3, MID2, MIDEAS,
MINDY2, MIS18BP1, MKI67, MKLN1, MLANA, MMP16, MMS22L, MON2, MOSPD2, MPDZ, MPHOSPH9, MPP7, MRTFB, MT-ATP8, MT-ND4L, MTBP, MTCL1, MTMR6, MTREX, MTUS1, MUC16, MYBL1, MYCBP2, MYEF2, MYH15,
MYH16, MYO10, MYO18A, MYO5A, MYO5B, MYO9A, MYSM1, N4BP2, NALCN, NAV3, NBEA, NBEAL1, NBPF26, NBPF3, NBPF8, NCAPG, NCAPG2, NCEH1, NCKAP1, NCOA2, NCOA3, NCOR1, NCR3LG1, NEB, NECTIN3,
NEDD4, NEK1, NEK4, NEK7, NEMF, NEMP1, NF1, NFAT5, NFATC3, NHLRC2, NHS, NIN, NIPA2, NIPAL1, NIPBL, NNAT, NOCT, NOMO2, NOP9, NOTCH2, NPC1, NR2C2, NRIP1, NRP1, NT5C2,
NTN1, NUP153, NUP160, OCLN, OPHN1, OPN3, OSBPL11, OSBPL8, OTUD4, OVOL1, P2RY1, PABPC4L, PADI2, PAG1, PAK3, PALM2AKAP2, PANK3, PAQR3, PARPBP, PAXIP1, PBRM1, PCDHA12, PCDHA4, PCDHA6, PCDHAC1,
PCDHAC2, PCDHGB5, PCDHGC3, PCLO, PCSK6, PCSK7, PDE5A, PDP1, PDXP, PDZD2, PDZD8, PEAK1, PEG10, PHACTR2, PHC3, PHIP, PHLDB2, PHLPP2, PI15, PIGB, PIK3C2A, PIK3R1, PIKFYVE, PJA2, PKIB,
PKN2, PKP2, PLA2G4A, PLCXD2, PLEKHA5, PLEKHH1, PLEKHM3, PLK4, PLS1, PM20D2, PMM2, PNPLA3, POF1B, POLK, POLQ, POLR2B, POM121, POMK, PPARGC1B, PPIP5K2, PPP1R12A, PPP1R9A, PRC1, PRDM5, PRKCA,
PRKDC, PRRC2B, PRRC2C, PRSS53, PSD3, PTAR1, PTER, PTGER4, PTPN11, PTPN13, PTPN22, PTPRC, PTPRF, PTPRG, PTPRK, PTPRZ1, PWWP3B, QSER1, RAB11FIP1, RAB23, RAB43, RAD51AP1, RADX, RALGAPA1, RALGAPA2,
RAPGEF2, RAPGEF5, RAPH1, RASA1, RASAL2, RASEF, RB1, RBL2, RBM12B, RECQL, REL, RELL1, REV3L, RFX3, RFX7, RGP1, RGPD8, RIF1, RIMS2, RINT1, RMI1, RNF169, RNF31, RO60, ROBO1,
ROCK1, ROCK2, ROR1, RP2, RPS6KA3, RTEL1, RTKN2, RUMY1, RUMY2, RYR2, SACK1B, SACS, SAMD12, SASH1, SASS6, SATB2, SBF2, SC5D, SCAF8, SCAND3, SCD, SCHIP1, SCML1, SCML2, SCYL2,
SDAD1, SDE2, SEC23IP, SEC24C, SECISBP2L, SELENOI, SEMA3A, SEMA3C, SERPINB2, SERTAD4, SETBP1, SETD7, SGMS2, SGPP2, SGTB, SH3BGRL2, SH3BP5, SH3D19, SHPRH, SINHCAF, SIX4, SKIC3, SLC10A7, SLC16A2, SLC16A7,
SLC1A3, SLC25A15, SLC2A12, SLC2A13, SLC35D1, SLC36A1, SLC38A1, SLC4A7, SLC6A6, SLC7A1, SLC7A11, SLC7A6, SLC8A1, SLIT2, SLITRK4, SMAD1, SMAP1, SMARCAD1, SMC1A, SMC2, SMC4, SMCHD1, SMG1, SMG6, SMG8,
SNAP23, SNTB2, SOCS7, SON, SORL1, SP4, SPATA13, SPIN4, SPIRE1, SPRR2D, SPTBN1, SPTLC1, SQLE, SRFBP1, SRXN1, ST6GALNAC5, STAG1, STARD4, STEAP4, STIL, STK24, STOX2, STRN, STX17, SVEP1,
SVIL, SYDE2, SYNE3, SYNJ1, SYNJ2, SYT1, SYT14, SYTL2, TAF2, TAF4B, TANC1, TAOK1, TASOR2, TBC1D14, TBC1D4, TBC1D8B, TCERG1, TCF12, TCP11L2, TEAD1, TENM1, TENM2, TENM3, TENM4, TET3,
TGM4, THBS1, THSD4, TIAM1, TLCD4-RWDD3, TLR6, TMCC3, TMEM154, TMEM170B, TMEM182, TMEM260, TMPPE, TMTC2, TNC, TNFRSF11B, TNFRSF21, TNIP3, TNKS2, TNPO1, TOM1L1, TOP2A, TOPBP1, TP53BP1, TPPP, TPR,
TRAF3IP3, TRAPPC10, TRDMT1, TRIM2, TRIM33, TRIM36, TRIO, TRPM6, TRPM7, TRRAP, TRUB1, TSPAN18, TSSK4, TSTD2, TTBK2, TTF2, TTN, TTPA, TUBGCP4, TXLNG, TXNDC5, UBASH3B, UBE2V1, UBE4A, UBR1,
UBR3, UBR5, UGT8, UHMK1, ULBP3, UNC119B, URB1, URB2, USF3, USP22, USP24, USP34, USP37, USP53, USP9X, UTP20, UTRN, VCAN, VCL, VGLL3, VGLL4, VPS13A, VPS13B, VRK2, WASF3,
WASHC4, WDFY3, WDR17, WDR7, WNK1, WRN, WWC2, XDH, XK, XPO4, ZBED3, ZBED6, ZBTB38, ZDBF2, ZDHHC20, ZDHHC21, ZDHHC23, ZFP69B, ZFYVE9, ZNF106, ZNF124, ZNF236, ZNF280C, ZNF281, ZNF292,
ZNF337, ZNF354C, ZNF384, ZNF460, ZNF484, ZNF507, ZNF510, ZNF518A, ZNF525, ZNF551, ZNF595, ZNF641, ZNF649, ZNF699, ZNF704, ZNF711, ZNF714, ZNF724, ZNF770, ZNF805, ZNF81, ZNF827, ZNF852, ZNF860, ZRANB1,
ZSCAN23, ZSWIM6
